DHX9 (Homo sapiens): relations recorded in curated interaction databases (part 2 of 2)

DHX9 interacts with RALY (IntAct/BioGRID) [PMID 22939629, 24502978, 35271311]; RALYL (IntAct) [PMID 24502978]; RANBP2 (BioGRID) [PMID 22939629]; RARS1 (BioGRID) [PMID 31536960]; RB1CC1 (BioGRID) [PMID 34226595]; RBM14 (BioGRID) [PMID 35271311]; RBM17 (BioGRID) [PMID 35271311]; RBM39 (BioGRID) [PMID 28302793, 35271311]; RBM4 (IntAct/BioGRID) [PMID 22365833]; RBM42 (BioGRID) [PMID 35271311]; RBM45 (IntAct/BioGRID) [PMID 26979993]; RBM8A (BioGRID) [PMID 22939629, 35271311]; RBMX (BioGRID) [PMID 35271311]; RBMX2 (BioGRID) [PMID 35271311]; RBMY1A1 (HPRD) [PMID 11149922]; RBMY1C (HPRD) [PMID 11149922]; RBX1 (BioGRID) [PMID 30349055]; RC3H1 (BioGRID) [PMID 30209976]; RC3H2 (BioGRID) [PMID 30209976]; RCHY1 (BioGRID) [PMID 34091597]; RECQL4 (BioGRID) [PMID 29229926]; RELA (IntAct/BioGRID/HPRD) [PMID 14743216, 15355351]; REST (BioGRID) [PMID 27976729]; RFC4 (BioGRID) [PMID 22863883]; RHOT2 (BioGRID) [PMID 22939629].
DHX9 interacts with RIC1 (IntAct) [PMID 24502978]; RIN3 (BioGRID) [PMID 32552912]; RIOK1 (BioGRID) [PMID 21081503]; RN7SK (BioGRID) [PMID 17611602]; RNF113A (BioGRID) [PMID 35819319]; RNF123 (BioGRID) [PMID 29676528]; RNF168 (BioGRID) [PMID 27558965, 33529165]; RNF2 (BioGRID) [PMID 24457600]; RNF4 (BioGRID) [PMID 29180619]; RO60 (BioGRID) [PMID 35831314]; ROR1 (IntAct/BioGRID) [PMID 35384245]; RPA1 (BioGRID/HPRD) [PMID 11254741, 24332808]; RPA2 (BioGRID) [PMID 24332808]; RPA3 (BioGRID) [PMID 24332808]; RPAP1 (BioGRID) [PMID 35271311]; RPL10 (IntAct/BioGRID) [PMID 26496610]; RPL11 (BioGRID) [PMID 35271311]; RPL19 (BioGRID) [PMID 35271311]; RPL26L1 (BioGRID) [PMID 22863883]; RPL27 (BioGRID) [PMID 22863883]; RPL27A (BioGRID) [PMID 22863883]; RPL29 (IntAct) [PMID 26184334]; RPL31 (BioGRID) [PMID 22939629]; RPL36 (BioGRID) [PMID 35271311]; RPL37A (BioGRID) [PMID 22939629].
DHX9 interacts with RPL4 (BioGRID) [PMID 35271311]; RPL5 (BioGRID) [PMID 22939629, 35271311]; RPL6 (BioGRID) [PMID 22939629]; RPL9 (BioGRID) [PMID 22939629]; RPL9P7 (BioGRID) [PMID 22939629]; RPL9P8 (BioGRID) [PMID 22939629]; RPLP0 (IntAct/BioGRID) [PMID 26184334, 35831314]; RPS11 (BioGRID) [PMID 22939629]; RPS14 (BioGRID) [PMID 22939629]; RPS16 (BioGRID) [PMID 35271311]; RPS18 (IntAct) [PMID 26184334]; RPS24 (BioGRID) [PMID 22939629]; RPS26 (BioGRID) [PMID 22939629]; RPS27A (IntAct) [PMID 24502978]; RPS3 (BioGRID) [PMID 35831314]; RPS3A (BioGRID) [PMID 35831314]; RPS5 (BioGRID) [PMID 22939629]; RPS6 (BioGRID) [PMID 22939629, 35831314]; RPS6KB2 (BioGRID) [PMID 25324306, 30320934]; RPS9 (BioGRID) [PMID 35831314]; RPSA (BioGRID) [PMID 22939629]; RRP9 (BioGRID) [PMID 33961781]; RRS1 (BioGRID) [PMID 22939629]; RSRC1 (BioGRID) [PMID 35271311]; RTCB (BioGRID) [PMID 22863883].
DHX9 interacts with RTRAF (BioGRID) [PMID 22863883]; RTTN (IntAct/BioGRID) [PMID 30021884]; RUFY1 (BioGRID) [PMID 36282215]; RUNX1 (BioGRID) [PMID 28533407]; SAR1A (BioGRID) [PMID 35844135]; SART1 (BioGRID) [PMID 22939629]; SART3 (BioGRID) [PMID 24984263]; SBDS (BioGRID) [PMID 19602484]; SCARNA22 (BioGRID) [PMID 22751105]; SEC61B (BioGRID) [PMID 35271311]; SF3A2 (IntAct/BioGRID) [PMID 17332742]; SF3B1 (HPRD) [PMID 15848144]; SF3B3 (IntAct/HPRD) [PMID 15848144, 24502978]; SFPQ (IntAct/DIP/BioGRID/HPRD) [PMID 15848144, 26184334, 26751641, 31815296]; SINHCAF (BioGRID) [PMID 22865885]; SIRT6 (BioGRID) [PMID 34244565]; SKOR1 (IntAct) [PMID 24502978]; SLC25A5 (IntAct) [PMID 24502978]; SLFN11 (BioGRID) [PMID 33536335]; SMARCAD1 (BioGRID) [PMID 21549307]; SMC2 (DIP) [PMID 26751641]; SMN1 (BioGRID/HPRD) [PMID 11149922]; SMN2 (BioGRID/HPRD) [PMID 11149922]; SMURF1 (BioGRID) [PMID 23184937]; SNAI1 (BioGRID) [PMID 29331416].
DHX9 interacts with SNCA (BioGRID) [PMID 36634849]; SND1 (BioGRID) [PMID 16914450]; SNRNP200 (HPRD) [PMID 15848144]; SNRNP70 (BioGRID) [PMID 29802200]; SNRPA (BioGRID) [PMID 35271311]; SNRPA1 (HPRD) [PMID 15848144]; SNRPB (BioGRID/HPRD) [PMID 11149922, 35271311, 35831314]; SNRPB2 (BioGRID/HPRD) [PMID 11149922, 35831314]; SNRPC (BioGRID) [PMID 29884807, 35271311]; SNRPD1 (BioGRID) [PMID 26344197]; SNRPD3 (IntAct) [PMID 26184334]; SNRPF (BioGRID) [PMID 35271311]; SNRPN (HPRD) [PMID 11149922]; SNW1 (IntAct/BioGRID) [PMID 20467437]; SON (BioGRID) [PMID 22939629]; SOX2 (BioGRID) [PMID 21280222]; SPDL1 (BioGRID) [PMID 30258100]; SPIDR (BioGRID) [PMID 36038948]; SPOP (BioGRID) [PMID 32905556]; SPRTN (BioGRID) [PMID 33567341]; SPTAN1 (BioGRID) [PMID 26344197]; SQSTM1 (BioGRID) [PMID 33545068]; SRA1 (BioGRID) [PMID 35831314]; SRP19 (BioGRID) [PMID 35271311]; SRP54 (BioGRID) [PMID 35271311].
DHX9 interacts with SRP68 (BioGRID) [PMID 35271311]; SRP72 (BioGRID) [PMID 35271311]; SRP9 (BioGRID) [PMID 35271311]; SRPK1 (IntAct/BioGRID/HPRD) [PMID 15034300, 35831314]; SRPK3 (IntAct/BioGRID) [PMID 23602568]; SRRM2 (BioGRID) [PMID 22939629]; SRRT (BioGRID) [PMID 22939629]; SRSF1 (BioGRID/HPRD) [PMID 15848144, 22939629]; SRSF3 (DIP/BioGRID) [PMID 22939629, 26751641]; SRSF6 (BioGRID) [PMID 35271311]; SRSF7 (BioGRID) [PMID 22939629]; SSB (BioGRID) [PMID 35271311]; SSRP1 (IntAct/BioGRID/HPRD) [PMID 15034300, 22939629, 35271311, 35831314]; STAT6 (BioGRID) [PMID 35831314]; STAU1 (IntAct/BioGRID/HPRD) [PMID 15121898, 15303970, 23125841, 30948266, 35271311, 35831314]; STAU2 (BioGRID) [PMID 35271311]; STIP1 (BioGRID) [PMID 33239621]; STRBP (BioGRID) [PMID 35271311]; SUB1 (BioGRID) [PMID 35271311]; SUGP2 (BioGRID) [PMID 22939629]; SUPT16H (BioGRID) [PMID 35271311]; SUZ12 (BioGRID) [PMID 24457600]; SYNCRIP (BioGRID) [PMID 35271311, 35831314]; TAAR3P (IntAct) [PMID 30021884]; TAF15 (BioGRID) [PMID 29884807, 35271311].
DHX9 interacts with TARBP2 (BioGRID) [PMID 35271311]; TARDBP (BioGRID) [PMID 20020773, 35271311]; TBP (BioGRID/HPRD) [PMID 11149922]; TBX3 (BioGRID) [PMID 27684187]; TCOF1 (HPRD) [PMID 15848144]; TDRD3 (BioGRID) [PMID 34329467]; TFCP2 (BioGRID) [PMID 31501420]; TFE3 (IntAct) [PMID 17353931]; THOC1 (IntAct/BioGRID) [PMID 26496610]; THOC2 (IntAct/BioGRID) [PMID 26496610]; THOC7 (IntAct/BioGRID) [PMID 26496610]; THRAP3 (BioGRID) [PMID 22939629]; TIMM9 (BioGRID) [PMID 22939629]; TLR8 (BioGRID) [PMID 17868034]; TMEM126B (BioGRID) [PMID 22939629]; TMEM41B (BioGRID) [PMID 30352685]; TMF1 (IntAct) [PMID 24502978]; TMOD2 (BioGRID) [PMID 26344197]; TMOD3 (BioGRID) [PMID 26344197]; TMPO (BioGRID) [PMID 28902428]; TNFRSF10D (IntAct) [PMID 17353931]; TNFRSF14 (IntAct) [PMID 17353931]; TNIP2 (BioGRID) [PMID 27609421]; TOMM70 (BioGRID) [PMID 22939629]; TOP1 (IntAct/BioGRID/HPRD) [PMID 11254741, 15848144, 35271311].
DHX9 interacts with TOP2A (IntAct/BioGRID/HPRD) [PMID 12711669, 15034300, 15848144, 35831314]; TOP3B (BioGRID) [PMID 34329467]; TP53 (BioGRID) [PMID 31152661, 32807901]; TP63 (IntAct/BioGRID) [PMID 20085233]; TRAF6 (IntAct) [PMID 17353931]; TRIM24 (BioGRID) [PMID 35803934]; TRIM25 (IntAct/BioGRID) [PMID 22810585, 29117863, 36012594]; TRIM28 (BioGRID) [PMID 29955894]; TRIM31 (BioGRID) [PMID 34650049]; TRIM33 (BioGRID) [PMID 36261009]; TRIM37 (BioGRID) [PMID 33194618]; TRIM55 (BioGRID) [PMID 22939629]; TRIM67 (BioGRID) [PMID 36215168]; TRIM71 (BioGRID) [PMID 32816599]; TRIP4 (BioGRID) [PMID 27684187]; TUBA1A (IntAct) [PMID 27291054]; TUBB3 (IntAct) [PMID 27291054]; TXNL1 (BioGRID) [PMID 26344197]; U2AF1 (BioGRID) [PMID 22939629]; U2AF2 (BioGRID) [PMID 26641092]; U2SURP (BioGRID) [PMID 35271311]; UBC (BioGRID) [PMID 16196087]; UBE2I (BioGRID) [PMID 15312759, 34133714]; UBN1 (IntAct/BioGRID) [PMID 30021884]; UBQLN2 (BioGRID) [PMID 30442662].
DHX9 interacts with UFL1 (BioGRID) [PMID 32807901]; UPF1 (BioGRID) [PMID 35271311]; USP10 (BioGRID) [PMID 32382008]; USP11 (BioGRID) [PMID 33567341, 36490346]; USP14 (BioGRID) [PMID 30425250]; USP18 (BioGRID) [PMID 29285303]; USP39 (BioGRID) [PMID 22939629]; USP7 (BioGRID) [PMID 26344197, 36243803]; UTP14A (BioGRID) [PMID 22939629]; UTP23 (BioGRID) [PMID 33961781]; UTRN (BioGRID) [PMID 35271311]; VCAM1 (BioGRID) [PMID 19738201]; VIRMA (BioGRID) [PMID 29507755]; VRK1 (BioGRID) [PMID 28927264]; VTN (BioGRID) [PMID 22939629]; WDR5 (BioGRID) [PMID 33022573]; WDR76 (BioGRID) [PMID 27248496, 31353912]; WDR77 (BioGRID) [PMID 28977470]; WRN (BioGRID) [PMID 15995249, 17498979]; WWOX (BioGRID) [PMID 24550385]; WWP2 (BioGRID) [PMID 25071155, 31048545]; XPO1 (IntAct/DIP) [PMID 19955415]; XRCC5 (BioGRID) [PMID 14704337, 15723802, 21679440, 35831314]; XRCC6 (BioGRID) [PMID 15723802, 30585729, 35831314]; XRN2 (DIP) [PMID 26751641].
DHX9 interacts with YAP1 (BioGRID) [PMID 31501420]; YBX1 (IntAct/BioGRID) [PMID 21849455, 23986595, 26184334, 35271311, 35831314]; YBX3 (BioGRID) [PMID 22863883]; YWHAE (BioGRID) [PMID 23472066]; YWHAQ (BioGRID) [PMID 15161933]; YWHAZ (IntAct) [PMID 15161933]; YY2 (BioGRID) [PMID 35271311]; ZBED4 (IntAct/BioGRID) [PMID 30021884]; ZBTB18 (IntAct) [PMID 35800763]; ZBTB2 (BioGRID) [PMID 33301849]; ZBTB7A (BioGRID) [PMID 26446488]; ZC3H11A (BioGRID) [PMID 35271311]; ZC3H18 (IntAct/BioGRID) [PMID 29298432, 30021884]; ZC3HAV1 (BioGRID) [PMID 35271311]; ZCCHC8 (BioGRID) [PMID 35271311]; ZEB1 (BioGRID) [PMID 34462429]; ZFR (BioGRID) [PMID 35271311]; ZMAT3 (IntAct/BioGRID) [PMID 18519039]; ZMYND8 (BioGRID) [PMID 25593309]; ZNF326 (BioGRID) [PMID 35271311]; ZNF346 (BioGRID) [PMID 35271311]; ZNF746 (BioGRID) [PMID 25315684]; ZRANB1 (BioGRID) [PMID 35944360].
DHX9 is affected by messenger RNA (IntAct) [PMID 11278713, 12024010, 14681455, 19029303, 23640942].
DHX9 is in a complex with ACIN1 (CORUM) [PMID 12226669]; ACTA2 (CORUM) [PMID 12777385]; ACTG2 (CORUM) [PMID 12777385]; ADAR (CORUM) [PMID 15723802]; ALYREF (CORUM) [PMID 12226669]; AQR (CORUM) [PMID 12226669]; BCAS2 (CORUM) [PMID 12226669]; BRIX1 (CORUM) [PMID 12777385]; BUD13 (CORUM) [PMID 12226669]; BUD31 (CORUM) [PMID 12226669]; CACTIN (CORUM) [PMID 12226669]; CD2BP2 (CORUM) [PMID 12226669]; CDC40 (CORUM) [PMID 12226669]; CDC5L (CORUM) [PMID 12226669]; CDK12 (CORUM) [PMID 12226669]; CFAP20 (CORUM) [PMID 12226669]; CIRBP (CORUM) [PMID 12226669]; CPSF6 (CORUM) [PMID 12226669]; CRNKL1 (CORUM) [PMID 12226669]; CTNNBL1 (CORUM) [PMID 12226669]; CWC15 (CORUM) [PMID 12226669]; CWC22 (CORUM) [PMID 12226669]; DDX17 (CORUM) [PMID 12226669, 17765891]; DDX20 (CORUM) [PMID 11149922]; DDX21 (CORUM) [PMID 12777385, 15034300].
DHX9 is in a complex with DDX23 (CORUM) [PMID 12226669]; DDX39B (CORUM) [PMID 12226669]; DDX3X (CORUM) [PMID 12226669]; DDX41 (CORUM) [PMID 12226669]; DDX46 (CORUM) [PMID 12226669]; DDX5 (CORUM) [PMID 12226669, 17765891]; DGCR8 (CORUM) [PMID 17765891]; DHX15 (CORUM) [PMID 12226669]; DHX16 (CORUM) [PMID 12226669]; DHX38 (CORUM) [PMID 12226669]; DHX8 (CORUM) [PMID 12226669]; DNAJC8 (CORUM) [PMID 12226669]; EBNA1BP2 (CORUM) [PMID 12777385]; EEF1A1 (CORUM) [PMID 12777385]; EEF2 (CORUM) [PMID 12777385]; EFTUD2 (CORUM) [PMID 12226669]; EIF4A3 (CORUM) [PMID 12226669]; ELAVL1 (CORUM) [PMID 19029303]; ESS2 (CORUM) [PMID 12226669]; FBL (CORUM) [PMID 12777385]; FUS (CORUM) [PMID 17765891]; GEMIN2 (CORUM) [PMID 11149922]; GEMIN4 (CORUM) [PMID 11149922]; GNL3 (CORUM) [PMID 12777385]; GTF2B (CORUM) [PMID 11149922].
DHX9 is in a complex with H1-10 (CORUM) [PMID 12777385]; H1-3 (CORUM) [PMID 12777385]; H2AX (CORUM) [PMID 15613478]; H2BC14 (CORUM) [PMID 12777385]; HDLBP (CORUM) [PMID 15723802]; HNRNPA1 (CORUM) [PMID 12777385]; HNRNPC (CORUM) [PMID 15034300]; HNRNPH1 (CORUM) [PMID 17765891]; HNRNPM (CORUM) [PMID 12777385]; HNRNPR (CORUM) [PMID 17765891]; HNRNPU (IntAct/CORUM) [PMID 11278713, 12024010, 12777385, 14681455, 17765891, 19029303 and 1 more]; HSPA5 (CORUM) [PMID 17765891]; HTATSF1 (CORUM) [PMID 12226669]; IGF2BP1 (IntAct/CORUM) [PMID 11278713, 12024010, 12777385, 14681455, 19029303, 23640942]; IGF2BP3 (CORUM) [PMID 12226669]; IK (CORUM) [PMID 12226669]; ILF2 (CORUM) [PMID 12777385]; ILF3 (CORUM) [PMID 12777385, 17765891]; ISY1 (CORUM) [PMID 12226669]; LSM2 (CORUM) [PMID 12226669]; LSM3 (CORUM) [PMID 12226669]; LSM4 (CORUM) [PMID 12226669]; LSM6 (CORUM) [PMID 12226669]; LSM7 (CORUM) [PMID 12226669]; LUC7L2 (CORUM) [PMID 12777385].
DHX9 is in a complex with LUC7L3 (CORUM) [PMID 12226669]; LYAR (CORUM) [PMID 12777385]; MAGOH (CORUM) [PMID 12226669]; MFAP1 (CORUM) [PMID 12226669]; MOV10 (CORUM) [PMID 12226669]; MTREX (CORUM) [PMID 12226669]; MYBBP1A (CORUM) [PMID 12777385]; NAP1L1 (CORUM) [PMID 12777385]; NCBP1 (CORUM) [PMID 12226669]; NCBP2 (CORUM) [PMID 12226669]; NCL (CORUM) [PMID 12777385, 17765891]; NOLC1 (CORUM) [PMID 12777385]; NOP56 (CORUM) [PMID 12777385]; NOP58 (CORUM) [PMID 12777385]; NPM1 (CORUM) [PMID 12777385]; NUDT21 (CORUM) [PMID 12226669]; PABPC1 (CORUM) [PMID 12226669]; PAXBP1 (CORUM) [PMID 12226669]; PLRG1 (CORUM) [PMID 12226669]; POLR2A (CORUM) [PMID 11149922]; PPIE (CORUM) [PMID 12226669]; PPIH (CORUM) [PMID 12226669]; PPIL1 (CORUM) [PMID 12226669]; PPIL2 (CORUM) [PMID 12226669]; PPIL3 (CORUM) [PMID 12226669].
DHX9 is in a complex with PPM1G (CORUM) [PMID 12226669]; PPWD1 (CORUM) [PMID 12226669]; PRKDC (CORUM) [PMID 15723802]; PRP4K (CORUM) [PMID 12226669]; PRPF18 (CORUM) [PMID 12226669]; PRPF19 (CORUM) [PMID 12226669]; PRPF3 (CORUM) [PMID 12226669]; PRPF31 (CORUM) [PMID 12226669]; PRPF4 (CORUM) [PMID 12226669]; PRPF40A (CORUM) [PMID 12226669]; PRPF6 (CORUM) [PMID 12226669]; PRPF8 (CORUM) [PMID 12226669, 15034300]; PUF60 (CORUM) [PMID 12226669]; PWP1 (CORUM) [PMID 12777385]; RBM15 (CORUM) [PMID 12226669]; RBM17 (CORUM) [PMID 12226669]; RBM22 (CORUM) [PMID 12226669]; RBM25 (CORUM) [PMID 12226669]; RBM28 (CORUM) [PMID 12777385]; RBM39 (CORUM) [PMID 12226669]; RBM8A (CORUM) [PMID 12226669]; RNPS1 (CORUM) [PMID 12226669]; RPL10 (CORUM) [PMID 12777385]; RPL10A (CORUM) [PMID 12777385]; RPL11 (CORUM) [PMID 12777385].
DHX9 is in a complex with RPL12 (CORUM) [PMID 12777385]; RPL13 (CORUM) [PMID 12777385]; RPL13A (CORUM) [PMID 12777385]; RPL14 (CORUM) [PMID 12777385]; RPL15 (CORUM) [PMID 12777385]; RPL17 (CORUM) [PMID 12777385]; RPL18 (CORUM) [PMID 12777385]; RPL18A (CORUM) [PMID 12777385]; RPL19 (CORUM) [PMID 12777385]; RPL21 (CORUM) [PMID 12777385]; RPL22 (CORUM) [PMID 12777385]; RPL23 (CORUM) [PMID 12777385]; RPL23A (CORUM) [PMID 12777385]; RPL24 (CORUM) [PMID 12777385]; RPL26 (CORUM) [PMID 12777385, 19029303]; RPL27 (CORUM) [PMID 12777385]; RPL27A (CORUM) [PMID 12777385]; RPL28 (CORUM) [PMID 12777385]; RPL29 (CORUM) [PMID 12777385]; RPL3 (CORUM) [PMID 12777385]; RPL30 (CORUM) [PMID 12777385]; RPL31 (CORUM) [PMID 12777385]; RPL32 (CORUM) [PMID 12777385]; RPL35 (CORUM) [PMID 12777385]; RPL35A (CORUM) [PMID 12777385].
DHX9 is in a complex with RPL36 (CORUM) [PMID 12777385]; RPL36A (CORUM) [PMID 12777385]; RPL37A (CORUM) [PMID 12777385]; RPL39 (CORUM) [PMID 12777385]; RPL4 (CORUM) [PMID 12777385]; RPL5 (CORUM) [PMID 12777385]; RPL6 (CORUM) [PMID 12777385]; RPL7 (CORUM) [PMID 12777385]; RPL7A (CORUM) [PMID 12777385]; RPL8 (CORUM) [PMID 12777385]; RPL9 (CORUM) [PMID 12777385]; RPL9P7 (CORUM) [PMID 12777385]; RPL9P8 (CORUM) [PMID 12777385]; RPLP0 (CORUM) [PMID 12777385]; RPLP1 (CORUM) [PMID 12777385]; RPLP2 (CORUM) [PMID 12777385]; RPS11 (CORUM) [PMID 12777385]; RPS12 (CORUM) [PMID 12777385]; RPS13 (CORUM) [PMID 12777385]; RPS14 (CORUM) [PMID 12777385]; RPS15 (CORUM) [PMID 12777385]; RPS15A (CORUM) [PMID 12777385]; RPS16 (CORUM) [PMID 12777385]; RPS17 (CORUM) [PMID 12777385]; RPS18 (CORUM) [PMID 12777385].
DHX9 is in a complex with RPS2 (CORUM) [PMID 12777385]; RPS23 (CORUM) [PMID 12777385]; RPS24 (CORUM) [PMID 12777385]; RPS29 (CORUM) [PMID 12777385]; RPS3A (CORUM) [PMID 12777385]; RPS6 (CORUM) [PMID 12777385, 19029303]; RPS7 (CORUM) [PMID 12777385]; RPS8 (CORUM) [PMID 12777385]; RPS9 (CORUM) [PMID 12777385]; RSL1D1 (CORUM) [PMID 12777385]; SART1 (CORUM) [PMID 12226669]; SCYL2 (CORUM) [PMID 12777385]; SF1 (CORUM) [PMID 12226669]; SF3A1 (CORUM) [PMID 12226669]; SF3A2 (CORUM) [PMID 12226669]; SF3A3 (CORUM) [PMID 12226669]; SF3B1 (CORUM) [PMID 12226669]; SF3B2 (CORUM) [PMID 12226669]; SF3B3 (CORUM) [PMID 12226669]; SF3B4 (CORUM) [PMID 12226669]; SF3B6 (CORUM) [PMID 12226669]; SLC25A5 (CORUM) [PMID 12777385]; SLU7 (CORUM) [PMID 12226669]; SMNDC1 (CORUM) [PMID 12226669]; SMU1 (CORUM) [PMID 12226669].
DHX9 is in a complex with SND1 (CORUM) [PMID 16914450]; SNRNP200 (CORUM) [PMID 12226669]; SNRNP27 (CORUM) [PMID 12226669]; SNRNP40 (CORUM) [PMID 12226669]; SNRNP70 (CORUM) [PMID 12226669]; SNRPA (CORUM) [PMID 12226669]; SNRPA1 (CORUM) [PMID 12226669]; SNRPB (CORUM) [PMID 11149922, 12226669]; SNRPB2 (CORUM) [PMID 11149922, 12226669]; SNRPC (CORUM) [PMID 12226669]; SNRPD1 (CORUM) [PMID 12226669]; SNRPD2 (CORUM) [PMID 12226669]; SNRPD3 (CORUM) [PMID 12226669]; SNRPE (CORUM) [PMID 12226669]; SNRPF (CORUM) [PMID 12226669]; SNRPG (CORUM) [PMID 12226669]; SNRPN (CORUM) [PMID 11149922]; SNU13 (CORUM) [PMID 12226669, 12777385]; SNW1 (CORUM) [PMID 12226669]; SPEN (CORUM) [PMID 12226669]; SRP14 (CORUM) [PMID 12777385]; SRPK1 (CORUM) [PMID 12777385, 15034300]; SRRM1 (CORUM) [PMID 12226669]; SRRM2 (CORUM) [PMID 12226669]; SRRT (CORUM) [PMID 12226669].
DHX9 is in a complex with SRSF1 (CORUM) [PMID 12226669]; SRSF11 (CORUM) [PMID 12226669]; SRSF2 (CORUM) [PMID 12226669]; SRSF3 (CORUM) [PMID 12226669]; SRSF4 (CORUM) [PMID 12226669]; SRSF5 (CORUM) [PMID 12226669]; SRSF6 (CORUM) [PMID 12226669]; SRSF7 (CORUM) [PMID 12226669]; SRSF9 (CORUM) [PMID 12226669]; SSRP1 (CORUM) [PMID 15034300]; STAT6 (CORUM) [PMID 16914450]; STAU1 (CORUM) [PMID 19029303]; SYF2 (CORUM) [PMID 12226669]; SYNCRIP (IntAct/CORUM) [PMID 11278713, 12024010, 14681455, 19029303, 23640942]; TBP (CORUM) [PMID 11149922]; TCERG1 (CORUM) [PMID 12226669]; TCOF1 (CORUM) [PMID 12777385]; TFIP11 (CORUM) [PMID 12226669]; THOC1 (CORUM) [PMID 12226669]; THOC2 (CORUM) [PMID 12226669]; THOC3 (CORUM) [PMID 12226669]; THOC5 (CORUM) [PMID 12226669]; THOC6 (CORUM) [PMID 12226669]; THOC7 (CORUM) [PMID 12226669]; TOP1 (CORUM) [PMID 12777385].
DHX9 is in a complex with TOP2A (CORUM) [PMID 15034300]; TRA2B (CORUM) [PMID 12226669]; TRIR (CORUM) [PMID 12226669]; TUBA1A (CORUM) [PMID 12777385]; TUBB1 (CORUM) [PMID 12777385]; TUFM (CORUM) [PMID 12777385]; TXNL4A (CORUM) [PMID 12226669]; U2AF1 (CORUM) [PMID 12226669, 12777385]; U2AF2 (CORUM) [PMID 12226669, 12777385]; U2SURP (CORUM) [PMID 12226669]; USP39 (CORUM) [PMID 12226669]; VIRMA (CORUM) [PMID 12226669]; WBP11 (CORUM) [PMID 12226669]; WTAP (CORUM) [PMID 12226669]; XAB2 (CORUM) [PMID 12226669]; XRCC5 (CORUM) [PMID 15723802]; XRCC6 (CORUM) [PMID 15613478, 15723802]; YBX1 (IntAct/CORUM) [PMID 11278713, 12024010, 12777385, 14681455, 19029303, 23640942]; ZNF207 (CORUM) [PMID 12226669].